focal dorsal hair loss
Mus musculus, Mouse Genome Informatics, Mammalian Phenotype annotations of single-gene genotypes

focal hair loss on the dorsal area of a rodent resulting in dorsal skin visible in a patch where hair loss occurs

Identifier: MP:0010202
Synonyms: dorsal skin visible
Parent terms: is a focal hair loss

Genes whose perturbation gives this phenotype (8):
- Alx4 (aristaless-like homeobox 4): Alx4<m1Btlr>/Alx4<m1Btlr>
- Ercc2 (excision repair cross-complementing rodent repair deficiency, complementation group 2): Ercc2<tm1Jmch>/Ercc2<tm2(ERCC2)Jhjh> PMID:17020410; Ercc2<tm2(ERCC2)Jhjh>/Ercc2<tm2Jmch> PMID:17020410
- Krt71 (keratin 71): Krt71<rco3>/Krt71<rco3> PMID:14632181
- Ctsl (cathepsin L): Ctsl<tm1Alpk>/Ctsl<+> PMID:15154914
- Cc2d2a (coiled-coil and C2 domain containing 2A): Cc2d2a<tm1Asw>/Cc2d2a<tm1Asw> PMID:24947469
- Gata3 (GATA binding protein 3): Gata3<jal>/Gata3<jal> PMID:10439272
- Awat2 (acyl-CoA wax alcohol acyltransferase 2): Awat2<tm1.2Golc>/Awat2<tm1.2Golc> PMID:32851726; Awat2<tm1.2Golc>/Y PMID:32851726
- Efemp2 (epidermal growth factor-containing fibulin-like extracellular matrix protein 2): Efemp2<tm1.1Chu>/Efemp2<tm1.1Chu> PMID:26178373
